# interleukin-18 receptor binding

Organism: Bos taurus
Source: Gene Ontology annotations
Aspect: molecular function
Evidence codes: ISS sequence or structural similarity

Binding to an interleukin-18 receptor.

Genes annotated directly (1):
- IL18 (interleukin 18): enables, ISS

Identifier: GO:0045515
Parent terms: is a cytokine receptor binding
